Organism: Homo sapiens
Source: Enrichr library OMIM Expanded
Set type: genes associated with a disease
Resource: http://www.omim.org/downloads

Genes (85):
ADCY1, ADCY2, ADCY5, ADORA2A, ADRB2, AHR, AIP, AKAP13, APC, ARHGEF4, ARNT, AXIN2, BUB1, CAV1, CAV3, CCND1, CDK1, CDX2, CEBPA, CGA, CREB1, CREBBP, CRHR1, CSNK2A1, CSNK2A2,
CTBP1, CTNNB1, CXCR2, DRD1, DRD2, EGFR, EP300, FOS, FUS, GIPC1, GNAI2, GNAQ, GNAS, GTF2B, HDAC2, HMGA2, HNF1A, HNF1B, HNF4A, HSP90AA1, IGF1R, IQGAP1, JAK1, JAK2, KPNA2,
LHB, LHCGR, MEN1, NCOR2, NFKB1, NHERF1, NR2F1, OPRD1, PIK3R1, PLAG1, POU2F1, PPARA, PPP2CA, PRKACA, PTGIR, PTK2, PTPN13, PTPRK, PTPRU, RELA, RGS18, RPL11, RPL35A, RPL5, RPS17,
RPS19, RPS24, RPS7, SMAD1, STAT3, TFAP2A, THRA, TSHB, TSHR, VIPR1

Set: diamond-blackfan anemia
